decreased pancreatic endocrine progenitor cell proliferation
Mus musculus, Mouse Genome Informatics, Mammalian Phenotype annotations of single-gene genotypes

reduced ability of a pancreatic endocrine progenitor cell population to undergo expansion by cell division

Identifier: MP:0011910
Synonyms: decreased pancreatic islet progenitor cell proliferation
Parent terms: is a decreased cell proliferation; is a abnormal pancreatic endocrine progenitor cell proliferation

Genes whose perturbation gives this phenotype (1):
- Insm1 (insulinoma-associated 1): Insm1<tm1.1(GFP/cre)Mgn>/Insm1<tm1.1(GFP/cre)Mgn> PMID:25053427
